Organism: Xenopus laevis
Source: Gene Ontology annotations
Aspect: biological process
Evidence codes: IEA electronic annotation; IMP mutant phenotype

Genes annotated directly (8):
- elavl1.L (ELAV like RNA binding protein 1 L homeolog): acts upstream of or within, IMP PMID:19458392; IEA
- elavl1.S (ELAV like RNA binding protein 1 S homeolog): acts upstream of or within, IMP PMID:19458392; IEA
- elavl2.L (ELAV like neuron-specific RNA binding protein 2 L homeolog): acts upstream of or within, IMP PMID:19458392; IEA
- elavl2.S (ELAV like neuron-specific RNA binding protein 2 S homeolog): acts upstream of or within, IEA
- elavl3.L (ELAV like neuron-specific RNA binding protein 3 L homeolog): acts upstream of or within, IEA
- elavl4.L (ELAV like neuron-specific RNA binding protein 4 L homeolog): acts upstream of or within, IEA
- rab7a.L (RAB7A, member RAS oncogene family L homeolog): acts upstream of or within, IMP PMID:24403139 | involved in, IMP PMID:24403139
- sfpq.L (splicing factor proline and glutamine rich L homeolog): acts upstream of or within, IMP PMID:24403139 | involved in, IMP PMID:24403139

GO term: intracellular mRNA localization
Any process in which mRNA is transported to, or maintained in, a specific location within the cell.
Identifier: GO:0008298
Synonyms: establishment and maintenance of intracellular RNA localization; intracellular mRNA localisation; mRNA localization, intracellular
Parent terms: is a RNA localization
